Transcription factor: ZNF292 (zinc finger protein 292)
Species: Homo sapiens
Database: ChEA3 tissue library, prostate
Content: genes co-expressed with the factor in samples of this tissue

Co-expressed genes (300):
BAZ2B, TET2, CHD9, INO80D, ANKRD36, MYO9A, UTY, USP34, PNISR, AHI1, ANKRD12, BRD10, REL, NIPBL, ANKRD36B, CREBRF, RGPD6, BOD1L1, RUFY3, KMT2E, HOOK3, REV3L, SMG1, APOL6, ATXN7,
SECISBP2, DMTF1, SLMAP, MBD5, CFLAR, BLTP1, TSHZ2, SHPRH, KMT2A, GOLGA4, RORA, TRIM38, NPHP3, NFIB, MPDZ, MTUS1, NKTR, CHD2, ZNF506, USP53, GCC2, ZNF224, CPLANE1, SETD2, LPP,
CLEC2D, PLEKHA5, ARID1B, FAM47E, ZBTB20, ZNF562, SYTL4, PHC3, BRWD3, MACF1, BPTF, EFHC1, ATAD2B, ZNF493, PHF3, SMAD4, SOS1, RGPD5, CCDC66, PHACTR2, XRN1, TIGD1, MTMR10, ALPK1, GPM6B,
INTS6, CEP95, ZNF333, UBN2, MDM4, ZNF407, TCP11L2, N4BP2L2, TBCK, ATXN1, NOTCH2NLA, EFCAB13, SORBS2, RASGEF1B, LRCH3, CHD7, ABCA5, FBXL20, CEP68, SMAD2, POU5F2, LRCH1, TIAM2, CCSER1, MAML2,
FBXO32, BRAF, DAAM1, AFDN, CENPC, ABI2, PARD3B, WSB1, RP11-274B21.1, CDKL5, ZKSCAN8, ATXN3, ZNF83, RICTOR, SENP6, FER, LRRTM2, TACC1, CARINH, ELF2, EPB41L4A, NOPCHAP1, KDM7A, AFF1, TYW5,
ZNF814, RBM47, RAPGEF2, ATF7IP, MAGI2, ZFP14, THADA, PLAGL1, FGF13, RNF152, VMP1, GSAP, SETX, HLA-DQA1, NPIPB4, ZNF704, FNTA, ZNF117, GOLGB1, TAB3, ZNF662, SP100, LRP2BP, PARP8, B4GALNT2,
GK5, FAM120B, CLK4, RP11-437B10.1, SBF2, USF3, ASH1L, ZNF841, XAF1, TRIM13, DOP1A, AOPEP, FAM133B, PTCHD1, IL6ST, SMARCA2, RESF1, WDR27, LRRFIP1, ARL17B, GPATCH2L, FRK, CRYBG1, LRRC4, ZNF611,
RC3H1, ZNF37BP, VPS36, APOL4, FMN1, ALMS1, RAB3IP, SLF2, RSPH3, SLC25A27, AGO3, ERVW-1, ZNF37A, INTU, DPY19L3, CFAP44, CC2D2A, CATSPER2, ZNF431, INSR, FAM241A, GARRE1, ZNF280D, CCDC125, TCAF2,
SOD2, KATNAL2, UACA, SYNE2, KIAA0825, BACH1, ICA1L, PLA2R1, VPS13C, ASPA, CRYBB2P1, ZNF483, CA5B, ZNF141, MCM9, ARHGAP12, GTF2IRD2, RIC3, AC024560.3, CLMN, REV1, ZNF430, AAK1, ZNF587B, TNRC6B,
RP11-393I2.2, PRSS48, ENOSF1, GAB1, MTRFR, ITGA1, CRYBG3, CARD8, EPC1, NFAT5, CCDC122, ETF1P2, ZNF507, SATB1, ZNF160, ZNF439, AKR1B15, NHLRC2, ANKRD36C, ZMAT1, CYP3A5, SMG1P1, HELB, GRK3, DDX17,
PAPPA, ITSN2, TCF4, PBX1, AC073333.1, ZNF264, DMD, KLF8, HMBOX1, SPTBN1, RGPD8, AKAP13, ZNF655, ADAM32, ABCA6, NFKBIZ, ZNF667, ZNF587, OPHN1, GOLGA2P5, ACOT11, ZC3H6, AMN1, FOXO1, KANSL1L,
SH3D19, SMG1P3, ZFP3, ZNF331, ZNF594, ZNF577, RPAP2, ARIH1, ZNF793, SPATA6L, NFX1, GPRASP1, ZSCAN30, DYRK1A, ARID5B, ZNF891, IKZF2, ALG13, LUC7L, MINDY2, TVP23C, KDM5A, FARP1, SLC60A2, TAB2
